# snRNA (adenine-N6)-methylation (GO:0120049)

Organism: Mus musculus
Source: miEAA, GO Annotations indirect mature

microRNAs (1):
mmu-miR-324-3p
